Organism: Mus musculus
Source: miEAA, GO Annotations mature

microRNAs (1):
- mmu-miR-133a-3p

microRNA set: regulation of adenylate cyclase-inhibiting adrenergic receptor signaling pathway (GO:0071877)
